transketolase activity
Escherichia coli K-12, Gene Ontology annotations

Catalysis of the reversible transfer of a 2-carbon ketol group (CH2OH-CO-) from a ketose phosphate donor to an aldose phosphate acceptor.

Identifier: GO:0004802
Parent terms: is a transketolase or transaldolase activity
Aspect: molecular function
Evidence codes: EXP inferred from experiment; IBA biological aspect of ancestor; IDA direct assay; IEA electronic annotation; IMP mutant phenotype

Genes annotated directly (2):
- tktB (transketolase 2): enables, IMP PMID:8396116; IEA; IBA
- tktA (transketolase 1): enables, EXP PMID:17914867; IDA PMID:7607225; IEA; IBA
